microRNA set: P04378 Beta2 adrenergic receptor signaling pathway
Species: Rattus norvegicus
Database: miEAA, miRWalk Pathways mature

microRNAs (4):
- rno-miR-128-3p
- rno-miR-146a-5p
- rno-miR-290
- rno-miR-328a-3p
